Pathway: Tritoqualine H1-Antihistamine Action
Species: Rattus norvegicus
Database: SMPDB, Enrichment Map gene sets
Identifier: SMP0062895
Note: members projected from human orthologs

Genes (7):
- Gnaq (G protein subunit alpha q)
- Gnb1 (G protein subunit beta 1)
- Hrh1 (histamine receptor H 1)
- Itpr1 (inositol 1,4,5-trisphosphate receptor, type 1)
- Nfkb1 (nuclear factor kappa B subunit 1)
- Plcb1 (phospholipase C beta 1)
- Prkcb (protein kinase C, beta)
